# positive regulation of p38MAPK cascade

Organism: Candida dubliniensis CD36
Source: Gene Ontology annotations
Aspect: biological process
Evidence codes: IEA electronic annotation

Any process that activates or increases the frequency, rate or extent of p38MAPK cascade.

Genes annotated directly (3):
- SSK1 (mitogen-activated protein kinase kinase kinase): acts upstream of or within, IEA
- CHK1 (Chk1p): acts upstream of or within, IEA
- TDH3 (glyceraldehyde-3-phosphate dehydrogenase (phosphorylating)): acts upstream of or within, IEA

Identifier: GO:1900745
Synonyms: activation of p38 cascade; activation of p38 MAPK cascade; positive regulation of p38 cascade; positive regulation of p38 MAPK cascade; up regulation of p38 cascade; up regulation of p38 MAPK cascade
Parent terms: is a positive regulation of MAPK cascade; is a regulation of p38MAPK cascade
Regulates: positively regulates p38MAPK cascade
